protein-tRNA adaptor activity
Dictyostelium discoideum, Gene Ontology annotations

The binding activity of a protein that brings together another protein and a tRNA, permitting those molecules to function in a coordinated way.

Identifier: GO:0180014
Parent terms: is a protein-RNA adaptor activity
Aspect: molecular function
Evidence codes: IBA biological aspect of ancestor

Genes annotated directly (2):
- DDB_G0291908 (hypothetical protein): enables, IBA
- DDB_G0279155 (hypothetical protein): enables, IBA
